Organism: Homo sapiens
Source: Gene Ontology annotations
Aspect: molecular function
Evidence codes: EXP inferred from experiment; IBA biological aspect of ancestor; IDA direct assay; IEA electronic annotation; NAS non-traceable author statement

Genes annotated directly (1):
- NFS1: enables, IDA PMID:16527810; EXP PMID:18650437; IDA PMID:18650437; EXP PMID:20873749; 9 more

Complexes and other annotated entities (1):
- Mitochondrial NIAUFX iron-sulfur cluster assembly complex: enables, NAS PMID:34199378

GO term: cysteine desulfurase activity
Catalysis of the reaction: L-cysteine + [enzyme]-cysteine = L-alanine + [enzyme]-S-sulfanylcysteine.
Identifier: GO:0031071
Parent terms: is a sulfurtransferase activity
